Organism: Rattus norvegicus
Source: miEAA, miRWalk GO mature

microRNAs (3):
rno-miR-133a-3p, rno-miR-133b-3p, rno-miR-30c-5p

microRNA set: GO0032967 positive regulation of collagen biosynthetic process
